Organism: Saccharomyces cerevisiae S288C
Source: Saccharomyces Genome Database phenotype annotations

Genes whose perturbation gives this phenotype (2):
- ADH1 (alcohol dehydrogenase ADH1): gain of function, classical genetics, native mutated Adh1p from strain TMB3000 can reduce 5-hydroxymethylfurfural PMID:18302314
- SPE1 (ornithine decarboxylase SPE1): null, classical genetics, nitrogen starvation, inhibition of TORC1 is delayed in the nitrogen starved null mutant; low levels (100 μM) of polyamine PMID:39117797

Phenotype: protein activity: abnormal
The enzymatic or other activity of a protein.
